SOX6 (SRY-box transcription factor 6)
Homo sapiens, ChEA3, ReMap ChIP-seq library

Content: genes near the strongest ChIP-seq peaks of the factor, merged over experiments

Putative targets (1446):
NFE2 COPZ1 MIR612 DLGAP1-AS2 HNRNPA1 CBX5 NQO2 LINC01011 NEAT1 RNU6-950P H4C4 H3C10 H2AC14 H2BC14 TRIB3 H2AC13 H2BC13 H3C4 H2AC7 H2BC7 RBCK1 H4C11 BHLHE40-AS1 H2BC6 BHLHE40
SNORA73B H4C5 DLGAP1-AS1 SERPINB6 SNORA73A SNHG32 SETD5 VAPA SNORD48 THUMPD3-AS1 MIR223 SNORD52 HSPA1B ESYT1 H4C12 ZC3H10 SNHG3 RCC1 IRF2BP2 RPL41 MALAT1 RNU6-560P ZNF3 PTP4A2 PRKAR2B
COPS6 KLF6 H2BC5 RNA5SP450 FAM20B TLCD1 HSPA1A H1-4 H2BC8 HSPA1L H2BC15 ITPR1 MIR3128 H2AC8 ITPR1-DT MIR25 NEK8 MIR93 GADD45A MIR106B TXNDC2 FTH1 HCG15 H2AC15 MIR3189
RN7SL471P TRAF4 H4C9 SNORD4B RNA5SP236 SNORD42A ACTB RNA5SP478 ARL15 JUND MIR3188 SNORD4A LINC01962 GDF15 H2BC12 H2AC12 USP6NL TRIM7 PA2G4 UBC MIR5188 MIR6886 MIR3143 H4C2 LINC02577
IGF2R NRSN2-AS1 SESN2 H3C2 H2AC11 SLC38A2 GATA2 MIR4687 AMN1 H2BC11 LSM2 H2AC4 ARID1A SNORD42B RNU7-107P ID3 BBC3 RTN4 STIM1 AP4M1 GATA2-AS1 NRSN2 SMAD3 MCM7 FAM174B
AFF1 RPL23A LRRC25 MLLT11 PIM1 TMEM273 H4C1 FOXO3 HINT3 CCDC9 LINC01816 LINC01094 BEST1 IQCN RAB34 DDIT4-AS1 H3C1 TNFAIP3 LINC00656 RHOG TRIM41 TMSB4X MIR4638 DDIT4 C1orf56
GAB2 TBPL1 MIR3190 HMGN4 DYNC2I1 HSPA5 VIM SLC2A1-DT PCBP1-AS1 SLC2A1 ABALON LINC01977 CPED1 RNF24 VIM-AS1 ADAMTSL4-AS1 H2BC3 EGR1 MCL1 IER2 STX10 BGLT3 H3C6 H1-1 RNU6-927P
LINC01033 H3C3 ARL4A MIR148B KLF16 BTG2-DT BTG2 SLC3A2 SNHG1 HEXIM1 SNORD25 RNF145 BCL2L1 SNORD26 NFE4 LINC00885 SNORD27 HBG1 SNORD28 MIR6835 DDAH2 SNORD30 MIR6088 ITGB1-DT SMIM29
RNU6ATAC4P SNORD22 ZSCAN21 HMGA1 RBMX RN7SL600P MIR101-2 LINC00534 RCSD1 STAT5A SNORD61 BNIPL ZNF77 RNF187 NAB2 CMBL CLIC1 MLLT10 ZSCAN31 SOX12 MSH5 MSH5-SAPCD1 SKIDA1 SPMIP3 RN7SL862P
NEMP1 HEXIM2 RHOF ESYT2 CREG1 RN7SL473P DNAJB1 MIR639 P4HB LINC01556 LINC00184 LINC01089 HCG14 RNU6-1283P ARHGDIA HNRNPF SETD1B FTL VARS1 ENO1-AS1 REXO1 ENO1 BAX PTTG1IP MAD2L1BP
GTPBP2 HBD ZNF311 RNA5SP240 MIR4666A MIR21 ZKSCAN3 RN7SKP150 JUNB PER1 ATP5IF1 CITED4 SCARNA2 C6orf47 STAT5B RAB8B HES1 DHRS13 PRSS16 H1-2 FLOT2 IGF2BP2 MIR4257 CBX8 CSNK2B
C6orf47-AS1 CASP8 BAG6 SERTAD3 LINC00880 APOM ZNF436 LDLR SERTAD1 CREB3L2 ADAMTSL4 ZNF436-AS1 MIR6883 H4C8 MIR6855 AKR1D1 IER5 CDC42SE1 FLAD1 ST6GAL1 NARF MBOAT1 RNF157 LAMTOR1 LY6G6C
GPANK1 SDF2L1 LENEP GABPB2 STXBP5 STXBP5-AS1 IER3-AS1 PRCC FLOT1 RNA5SP449 SNORD3J IER3 RNU6-304P CCDC116 MIR5684 RNU6-450P CYSTM1 CD55 H2BC26 PPP1R15A LITAF MIR6832 YES1 ZMYND8 DRC10
TRDMT1 H2AC25 TPCN1 ELAPOR1 ATP6V1G2-DDX39B DDX39B DDX39B-AS1 NFKBIL1 CFAP276 GALNT5 YDJC BORCS6 DBP LINC01932 SNORA28 SNORD84 SMAD7 RN7SKP249 PROCA1 PIM2 ATP6V1G2 GAPLINC TMEM167B VAMP2 ADAR
CYBC1 TRIM27 ZBTB35 CYSRT1 RNF224 EIF5 PPP2R2D EPB41 PCBP1 H2AC16 UBALD2 LINC01063 RN7SL466P MPIG6B RAB11FIP1 TAGLN2 NEU1 INAFM1 PRDX2 NHSL3 EPM2AIP1 RN7SL353P SLC34A3 PLEKHA4 CDC42EP4
HDAC7 MLH1 MAP1LC3B2 RNF208 HOXB4 LINC00870 MIR4444-1 PSRC1 HSP90AB1 SPEN SNORA38 PARD6B MIR10A DNAJC8 H1-5 RNF217-AS1 HNRNPA3 NRROS PIGX ZNF217 ETFB ANAPC15 RNF217 MIR4258 ATF4
MIR6124 PRRC2A CDKN2C CLDND2 MIR6728 TUBB LINC01353 FAF1 WDR74 RNU2-2 MGAT4B LY6G5B ABT1 ANXA4 SEPTIN1 ZBTB7B CLCN6 ELK1 RNU6-930P MIR3193 CKS1B LINC00677 RN7SL215P H2AC17 SHC1
H3C12 H2BC17 CA11 ZNF669 ID1 MRPL24 RNU6-128P VCL LY6G6D RNU7-45P LINC02354 TNFAIP2 PCED1B-AS1 SMARCA2 RNU6-487P SNORD117 LINC01623 MIR5093 SQSTM1 E2F2 NKG7 DTL INTS7 PLAAT4 PLAU
C1orf116 MTHFR NANOS3 LY6G6E TECR KLHL6-AS1 G0S2 SCYL1 CRPPA RNF182 PEAR1 PFKFB2 AFDN RN7SL744P OST4 ANXA1 HOXB5 RPL15 MDC1 UTP14C AGBL5-IT1 AFDN-DT FCRLB CEBPB-AS1 PGPEP1
HOXB6 HOXB3 OTUD5 HCG20 LY6G6F ABHD16A TMEM107 SNORD118 FOLR3 HCG11 KAT2B H3C11 UNC45A RPS19BP1 CHASERR MBD6 MIR4646 LSM4 CEBPB RNU6-1243P DDIT3 TUBB4B RNU6-502P AURKB DYRK1A
LINC02320 LINC00239 MTPN HES7 RSPH9 RNU6-884P RN7SL390P ACVRL1 STON2 H4C13 HBB UXT-AS1 KLHL6 CD69 EMILIN1 SNORD96A UXT RNASEH2A RNU6-722P RNU7-26P ADGRE5 LINC00886 MYL6B SLC35A2 ST6GALNAC1
HEIH LINC00847 ZNF22 C10orf55 RMI2 FRYL HOXB8 LINC02897 ZNF22-AS1 MFRP MIR616 EHD1 SCAF4 ALDOA CLIC4 GALK1 ZNF491 NUMA1 ZNF771 RNH1 KBTBD2 EPAS1 SNORD95 RNA5SP241 MIR301B
IL1R1 RESF1 MYC LRTOMT CHD2 ZNF764 AGBL5-AS1 RNU6-850P MIDN RNU1-109P ERI1 FIBP CCDC85B CIRBP LRP11 MIR130B CXXC5 H1-3 CHPF2 CNPY4 PPP4C TLCD4 TAL1 DENND4A IZUMO1
SLC16A5 ABCA7 DDX39A AIF1 TAF6 HOXB-AS3 CDC14A CXXC5-AS1 EPS15 FOS GAPVD1 FAM3A CTDSP1 DEPP1 MIR671 RN7SL697P FBXO31 ALG11 HOXB-AS2 TMCO2 ATP7B FUT1 CIRBP-AS1 MAP1LC3B HDDC3
CASC11 CCDC26 HMBS SAPCD1 CFLAR MIR23A TLCD4-RWDD3 FGF21 ANAPC11 KLF1 BLOC1S4 SIAH2-AS1 MYB MIR27A SLC29A1 MIR24-2 SAPCD1-AS1 SUPT4H1 SCG3 IL40 ALYREF RNU6-194P ANTXR2 MIR4505 SOCS1
ZEB2-AS1 LGALS12 MRFAP1L1 MINDY1 PRUNE1 ALOXE3 PLAUR DNMT3B MIR4647 BTN1A1 RN7SL513P CNOT8 ELL2 NR4A2 ZNF251 GCDH MAN2A2 FSCN1 NSMAF SMCO1 USP2 SIAH2 JSRP1 CAVIN2 SHLD1
USP2-AS1 OAZ1 CMPK2 RNU6-1281P HAPSTR1 ASIC4 LIM2 SLC11A2 C1QTNF5 CBX4 NAGLU UQCRHL MCCD1 ZNF140 YWHAG RUFY3 CTSW KHK WSCD2 RNU6-497P RN7SL284P DUSP13B OVAAL LY6G5C DRAXIN
RNU6-942P MAD2L2 MIR3175 INSIG1 ST8SIA6 MAPKAPK3 LTA ABHD5 HBS1L RN7SL174P MIR192 CFP CISH FAXDC2 NUDT4 HOXB2 SH2D6 LINC01132 RSAD2 MIR194-2 CAPG TAF13 EFNA3 AGBL5 ATP5F1D
RASIP1 ZNF688 TRAM2-AS1 TMBIM1 PCF11 TNRC18 RNU6-223P C19orf84 MBLAC1 SLC2A12 SSBP4 MIR26B P2RX4 TRAM2 VWA7 THUMPD1 SLC10A3 PLCD3 VPS11 SCARB1 ZBTB38 RNU6-784P UBTF EFEMP2 LRP1
MYMX DUSP12 RNF168 NEK7 RNF19B RNU6-170P TBL3 MIR5189 ZNF441 DNASE2 IL6 TNF RNA5SP429 ZNF75A PRDM1 PLK3 RN7SL128P RNU4-25P DDR1 DUSP10 XXYLT1-AS2 CIMIP2A TIGD7 COMMD7 HOXB-AS1
H2AX DDR1-DT FNDC3B SUMF1 SIK3 TMEM245 RNF130 TUBB6 MIR4738 MIR4514 OR6S1 RPL18 ZNF627 SP7 ASAH1 MIR4736 HDGF UNK EHF ICAM5 INPP1 DCUN1D3 SOCS2-AS1 ELOF1 ELOVL6
ANO10 TXNIP ERI2 LINC02543 TFRC AMPD3 SPHK2 HIBCH SLCO2B1 HADH ADAMTS14 RN7SL36P ACBD4 RNF151 TMCC2 LINC00324 MIR1908 RAPGEF3 NOXO1 SYT5 GFER TNIK ALG14 ARMC7 LYRM1
DNAAF3 TET1 VEGFA PLD1 SNORA78 TLNRD1 CLDN9 GPX6 SNHG9 RNU6-520P RPS2 FOSL1 PYGO2 CFLAR-AS1 GMPPA SIMALR SNHG15 RACK1 ANXA2R LTB ATF7IP2 ADM CCND3 CBARP LINC01841
MIR146B CTSB IFI35 EXOC3L4 STK40 AJUBA TAF8 MBD4 TMEM214 MIR194-2HG IFT122 MESD IL15RA H2AC6 CNN2 ADGRF3 BMP10 NAV2-AS3 CDH1 NDUFV1 ZNF518B SMIM3 SOCS2 EZR NDUFV1-DT
MGAT1 SNORD37 H2BC4 ACP5 ICAM4 RNU7-18P NCR3 GLUL MIR1207 CUEDC2 SGMS1-AS1 SLC35B2 FLYWCH1 RNASE4 RPS6KC1 ANG HOXB9 LST1 BAMBI TRIM25 MIR22HG E2F1 SNORA64 FAM174C WDR81
SNORA9 PDIK1L SYNGR3 LAMTOR4 H3-3B PRX NACC1 SGMS1 RNU6-227P TMC6 RNU6-433P EEF2 UTP11 LASP1 BCL2L2 SNORA10 AGFG2 MIR6758 HOMEZ TRMT1 ZNF48 UBL4A TRANK1 MRPS18A MIR4658
ZNF280A AFAP1-AS1 ZNF775 ETV1 RAB10 C10orf95-AS1 RPL13A HERPUD1 LINC01890 PLLP BCR LINC02525 EZR-AS1 BCOR GPX5 NARF-AS1 LINC00607 RN7SL709P KIAA0513 TRAPPC14 MDS2 NEDD4L MIR145 PPP1R15B CFL1
ZCCHC3 MKRN1 FPGS ARMC5 STAR LAMB3 BTN3A2 VSIG4 C10orf95 TMEM88 MIR4420 CD52 RNU6-87P WBP2 ZBED6 MKNK2 LUADT1 PIEZO1 BEST4 CLCN3 NEK1 HEMGN STUB1 LEKR1 TRNAU1AP
GSN-AS1 DCTN2 CEP68 DYNLT4 ZC3H11A UBXN11 S100P MIR142 ZMIZ1 SNORD32A MIR4732 TNFRSF1A LINC01220 NDOR1 LINC00881 DHDH SCAND3 TMEM203 RNU2-62P TBX6 MIR144 ZMIZ1-AS1 ZFP36 FALEC CPEB4
FHL3 FLT3LG SNORD33 RNU6-563P MIR7-1 TNFRSF10B ZNF747 TMC8 MIR451A HNRNPK CYB5D1 RMI1 SNORD34 MIR181C FRMD8 CSNK1D DNAJB8 MYL6 CCNL1 MICAL2 SNORD35A STPG3 RNU6-970P MIR22 MIRLET7A1
MIRLET7F1 MIRLET7D FADS1 LINC01625 MIR181D CREB3L4 LIFR ZNRF1 RHOC PICALM TNFRSF12A SNORA56 SLC39A1 ZFP36L2 ISG20L2 ISG15 TPX2 PDZK1IP1 PIP5KL1 RNU6-2 CCRL2 PBRM1 RN7SL416P RPL27 MDM4
PIK3CG RNU6-152P WDR59 JMJD8 NMU LCP2 EZH1 LINC02481 NPB STT3A RN7SL391P LINC02038 PPP1R3E TMEM259 DHH RNU6-761P MADD MRPS10 TLCD3B HOXB1 TFAP2A-AS1 STT3A-AS1 LINC00173 HJV STX5
METTL25B NDUFB10 MUS81 SACK1F BTBD19 MIR5010 KIF2A TMPO HSD11B1 REPIN1 RAPGEF6 HES4 ANKRD33 NR1D2 NBAS RN7SL279P ARID3A TMPO-AS1 DLG5 MDC1-AS1 IRF1 RHBDL1 DIPK1A HNRNPL SNORD15B
OR2V2 PTPN18 JTB MIR4639 TEX22 CLDN6 HOXB-AS4 MIR143 BLVRA LMOD1 LINC01126 TBC1D14 RAMP2 TPRN PRKACA RNASE11 RNF26 TM7SF2 KDM6B DLG5-AS1 GP1BB STPG3-AS1 SNORD19 SNORA80C RN7SL692P
NECAB3 PRPH ASF1B RNU6-1273P HYOU1 ZEB2 MOV10 HRC RNU6-471P HHEX MIR6787 C12orf76 DPM2 LINC01585 LINC01215 ANXA9 EGLN3-AS1 SNORD15A MIR4530 BMI1 NUP210 RAMP2-AS1 ATXN2-AS ATXN2 NAPSA
RPS3 KISS1R LINC01888 MED29 PAF1 GSR RNU6-817P SNORD19B RAB9A H4C6 TNNI3 NKIRAS1 JUN MAT2A ZNF785 SLC11A1 MIR378H MIR6737 C5AR1 TSPOAP1 MRPL35 PEAK3 STEAP1B CELSR2 SYCE2
GNL3 MYLIP ZNHIT2 NXT1 ZP3 PPP2R5A ZNF117 KIF5A MNX1-AS2 FBXL18 ITFG1 ST6GALNAC4 ERV3-1 BLVRB PRDX1 SPATS2 PKM SACK1E NELFB PLEKHF1 GUCA1B ZSCAN12 SBF2 GMPR GTF3C2
PSMG4 DAPK3 TRIM55 CCM2 DHRS3 CHST11 MAP3K8 TSKU MIR4269 PKN1 AKR1A1 GYPC SNORD1A JUN-DT RPL3L RPS11 NARF-IT1 FNIP2 GREP1 MAZ SEPTIN5 BAHCC1 MXI1 SNORD69 TLCD2
MIR5695 TUBB2B KIFC1 AGRN RNU2-52P GBA1 ELF2 SNORD1B LINC02482 SPTBN4 MYO1G TOP1 ZSCAN16 RN7SKP175 VTRNA1-1 PI4KA FOSB GP6 SYN1 MIR661 ZNF655 RAB13 BEST2 ZBED8L ACTL10
SNAP29 OCEL1 LYPLA2 LSM10 DMBX1 E2F3 NUDT8 SNHG4 LINC00243 ABCB11 ACTR3 RPL23 CCDC106 ECM1 THOC6 ETFBKMT ABHD17A PHKB AGPAT3 MARCHF2 COMMD3-BMI1 FPR3 CD53 SNORD35B SLC25A45
RIPOR3 ATP1A1-AS1 WT1 WT1-AS MBNL1 RN7SL368P HCFC1R1 ZDHHC7 APOC1 CORO1C KCNC3 MKLN1 UNC13D ZNF280B ZFP62 ZC3H3 RAP1GAP LINC00533 EFNA4 LINC-PINT MBOAT4 STX3 FAF2 PPP1R35 GALE
LINC01431 C2CD2L CAPZB ATP13A3-DT IGSF9 ZNF57 DSTYK MIR1260B LAPTM5 SNORD38A SNORD1C COMMD3 HS3ST3B1 USP24 ROR2 REX1BD CNST VMA22 PDE3B MRPL49 TAPBP RAP2B ZNF358 PSMA1 STAT6
IMP4 NUDT19 MIR1915HG MINCR TFB2M MIR3925 HIVEP1 MIR190B VSIG10L AIRN LAPTM4B WDR24 SLC16A3 RHOH FAU PRRT2 SNORA74D R3HDM4 MIR3688-1 FDFT1 RN7SL811P RABGAP1L MIR664B MIR3960 SNORA36A
RN7SL311P PSD SIGLEC6 SNORA21 LMBR1L PLEKHG2 JARID2-AS1 RN7SL395P AHNAK STARD9 ZNF823 SPINT1-AS1 DKC1 BCL2L2-PABPN1 CFAP210 MIR4640 PHOSPHO2 KLHL23 IMMT STC2 CDK9 CTNND1 TBC1D7 MAFK FPR1
TIMM17B RNU7-149P HAUS4 CFAP161 SP3 MIR4707 UBXN8 RNU6-988P MIR4703 MIR6750 GZMM SPINT1 CCNL2 CDT1 GSDMD RNASET2 NR2F6 HKDC1 PQBP1 SLC6A6 LINC01970 PPCDC SACK1A SNORD46 RNA5SP48
LINC00662 SNHG16 VAT1 CPPED1 DCTN6 MAML2 MIR1915 MIR3681HG ITPRIPL2 GASAL1 PPP3R1 GATA1 TULP2 PEX11G PLAAT2 SARS1 TEX9 ZNF788P RNA5SP467 ASH2L NBEAL2 VMP1 RND2 LINC01694 TERF2
LINC02212 STRIP2 SLC6A9 JARID2 SRSF4 RN7SL668P ANKRD27 CLECL1 RGS9BP SSC5D TRPM4 LINC02453 GPR84 PHF1 RICTOR SNORD55 HMGN2 RNVU1-32 LRRC71 RCL1 ST7-OT4 PTRH2 DNAJB8-AS1 TPM3 ZBTB22
SNORA74A VAMP5 ST7 CRTC2 OR10AD1 STMP1 PIGV RPS27L ST7-AS1 PPARD HOOK2 LYL1 ZNF696 VTRNA1-2 YPEL3 RNU7-55P ST6GALNAC2 RN7SL63P QNG1 RFX7 LINC02265
